# L-glutamine:D-fructose-6-phosphate transaminase (isomerizing) activity

Organism: Caenorhabditis elegans
Source: Gene Ontology annotations
Aspect: molecular function
Evidence codes: IBA biological aspect of ancestor; IEA electronic annotation

Catalysis of the reaction: D-fructose 6-phosphate + L-glutamine = D-glucosamine 6-phosphate + L-glutamate.

Genes annotated directly (2):
- gfat-2 (glutamine--fructose-6-phosphate transaminase (isomerizing)): enables, IEA; IBA
- gfat-1 (glutamine--fructose-6-phosphate transaminase (isomerizing)): enables, IEA; IBA

Identifier: GO:0004360
Synonyms: glucosamine-6-phosphate isomerase (glutamine-forming) activity; glutamine-fructose-6-phosphate transaminase (isomerizing) activity
Parent terms: is a amino acid transaminase activity
